# Epithelial cell, Cerebrospinal fluid

Organism: Homo sapiens
Source: CellMarker 2.0
Tissue: Cerebrospinal fluid
Condition: normal

Marker genes (8):
- ATP1A: experiment (PMID 31805958)
- ATP2A2 (ATPase sarcoplasmic/endoplasmic reticulum Ca2+ transporting 2): reported as ATP2B; experiment (PMID 31805958)
- CLIC6 (CLIC family member 6): experiment (PMID 31805958)
- EZR (ezrin): experiment (PMID 31805958)
- GNAI: experiment (PMID 31805958)
- GRAMD1B (GRAM domain containing 1B): experiment (PMID 31805958)
- LAMA1 (laminin subunit alpha 1): reported as LAMA; experiment (PMID 31805958)
- LSAMP (limbic system associated membrane protein): reported as LAMP; experiment (PMID 31805958)

Cell Ontology: CL:0000066
Papers: Proteomic analysis of cerebrospinal fluid extracellular vesicles reveals synaptic injury, inflammation, and stress response markers in HIV patients with cognitive impairment. Journal of neuroinflammation 2019 (PMID 31805958)
